Hematoma
Rattus norvegicus, Rat Genome Database disease ontology annotations

A collection of blood outside the BLOOD VESSELS. Hematoma can be localized in an organ, space, or tissue.

Identifier: DOID:9006013
Synonyms: Hematomas
Parent terms: is a Hemorrhage
Child terms with annotated genes: Spinal Epidural Hematoma (1); Subdural Hematoma (10)
Evidence codes: IEP expression pattern; ISO sequence orthology

Genes annotated directly (2):
- S100b (S100 calcium binding protein B): IEP PMID:19147496; ISO from CTD PMID:19027832
- Cd36 (CD36 molecule): ISO PMID:24808360 | treatment, ISO PMID:24808360

Further genes annotated to more specific terms (10):
F7 Zeb2 Kcnn4 Trpm4 Epo Pura Sptlc1 Gp6 Mdm2 Plat
